Organism: Homo sapiens
Source: PanelApp Australia gene panels (green: diagnostic grade; amber: borderline; red: low evidence)

Genes on the panel (13):
- ARF1 (ARF GTPase 1): green, (monoallelic; Periventricular nodular heterotopia 8, MIM#	618185) PMID:28868155
- ARFGEF2 (ARF guanine nucleotide exchange factor 2): green, (biallelic; Periventricular heterotopia with microcephaly (MIM#608097)) PMID:25160555 PMID:26126837
- DCHS1 (dachsous cadherin-related 1): green, (biallelic; Van Maldergem syndrome 1, MIM# 601390) PMID:24056717 PMID:29046692
- DENR (density regulated re-initiation and release factor): amber, (monoallelic; Neurodevelopmental disorder, MONDO:0700092, DENR-related) PMID:27239039
- ERMARD (ER membrane associated RNA degradation): red, (monoallelic; Periventricular nodular heterotopia 6, MIM#615544) PMID:24056535 PMID:27087860
- FAT4 (FAT atypical cadherin 4): amber, (biallelic; Van Maldergem syndrome 2, MIM# 615546) PMID:22473091 PMID:24056717
- FLNA (filamin A): green, (x-linked; Heterotopia, periventricular, 1 , MIM#300049) PMID:9883725 PMID:15668422
- HNRNPK (heterogeneous nuclear ribonucleoprotein K): green, (monoallelic; Au-Kline syndrome MIM#616580)
- KAT6B (lysine acetyltransferase 6B): amber, (monoallelic; SBBYSS syndrome MIM #603736; Genitopatellar syndrome MIM #606170) PMID:32424177 PMID:23236640
- MAP1B (microtubule associated protein 1B): green, (monoallelic; Intellectual disability; seizures) PMID:31317654 PMID:30150678
- NEDD4L (NEDD4 like E3 ubiquitin protein ligase): green, (monoallelic; Periventricular nodular heterotopia 7, MIM# 617201) PMID:34087865 PMID:27694961
- SYNCRIP (synaptotagmin binding cytoplasmic RNA interacting protein): amber, (monoallelic; SYNCRIP-related neurodevelopmental disorder) PMID:34157790 PMID:39487702
- TMTC3 (transmembrane O-mannosyltransferase targeting cadherins 3): red, (biallelic; Lissencephaly 8 (MIM#617255)) PMID:27773428 PMID:28973161

Panel: Periventricular Grey Matter Heterotopia
Periventricular nodular heterotopia is a disorder of neuronal migration in which neurons fail to migrate appropriately from the ventricular zone to the cortex during development, resulting in the formation of nodular brain tissue lining the ventricles. This panel was developed and used by the Australian Genomics Brain Malformations Flagship. It is maintained by VCGS and a consensus panel used by RMH.
Parent terms: is a Neurology and neurodevelopmental disorders
